Set: lateral part of r6B
Species: Mus musculus
Database: Enrichr library Allen Brain Atlas
Set type: genes expressed above or below the brain average in a brain structure
Resource: http://www.brain-map.org/

Up-regulated or higher (301):
Aanat, Abca13, Abca7, Acad8, Acadl, Adam19, Adgre1, Adgrg7, Agmo, Agr2, Aicda, AKR1C3, Alkbh4, Allc, Amdhd2, Ankfn1, Anxa4, Aox1, Asb14, Atg7, Awat1, Bcl2l14, Bcs1l, Bend3, Birc3,
Bltp3a, Brs3, C19ORF47, C1ORF68, C1ORF74, C8ORF74, Calcr, Capza3, Casp14, Cass4, Cast, Cav1, Cavin4, Ccdc182, Ccdc34, Ccdc38, Ccne2, Ccno, Ccs, Cd151, Cd55, Cenpq, Chodl, Chpt1, Chtf18,
Cideb, Cldn10, Cldn22, Cln3, Ccr4, Col14a1, Col4a2, Col5a2, Col9a1, Copb2, Crabp2, Crbn, Creb3l3, Crygs, CST9L, Cyp1b1, Cyp7a1, Cyth2, Dcbld1, Ddb2, Dffa, Dio1, Dis3l, Dmbx1, Dnai7,
Dnajc5g, Dock11, Dock8, Dqx1, Eaf2, Edem1, Edn2, Elof1, ERVFRD-1, Exog, Fabp6, Fancc, Fars2, Fastkd3, Fcgbp, Fermt3, Fgf20, Flt3l, Foxa3, Foxr1, Fsip2, Gbx2, Gem, Ghrh, Gins4,
Glra4, Glrx3, Golim4, Gpc2, Gpha2, Gphb5, Gpr82, Gpr84, Grap2, Grin3b, Gsdmd, Gsdme, Gstm3, Gtf3a, Gtf3c5, Guca1a, H3c8, Hal, Haus4, Hdac10, HLA-A, Hmx1, Hspb1, Htr6, Hunk,
Il4, Il6ra, Ints9, Irak3, Irgm1, Itga2, Itga4, Itga6, Itpr3, Izumo1, Kcna10, Kcnj14, Kctd5, KIAA1324L, Kiss1, Klhdc7a, Krcc1, Krt28, Lats1, Layn, Lcorl, Lgals1, Lims1, Lrat, Lrsam1,
Lsm2, Lsm3, Lypd4, Marchf1, Mbtps2, Mecom, Mettl21a, Mfsd6l, Mlana, Atr, Mmp3, Msgn1, Msn, Mtap, Mthfd2, Naglu, Napepld, Ncr1, Ndc80, Nipsnap3a, Nlrp12, Nobox, Nr2c2ap, Nrap, Nrg4,
Nudcd2, Nxnl2, Ocm, Olig3, Or13g1, Or4k1, Or8d4, Pacrg, Palb2, Panx1, Pappa, Pard6g, Parp16, Pcnx3, Pcyt1a, Pcyt1b, Peli2, Peli3, Ggt1, Phox2a, Pla2g4a, Plac8, Plce1, Plscr4, Polr3e,
Pou2af1, Prap1, Prnd, Prodh2, Prrg1, Prune2, Psapl1, Pwwp3b, Rapgef6, Rarres1, Rbmx2, Relb, Rinl, Rnf135, Rorc, Rpl12, Rpl3l, Rpp14, Rpp30, Rptn, Rspo2, Rsu1, Rwdd2b, Ryk, S100a10,
Sarm1, Sbno2, Scaper, Serping1, Shq1, Shroom1, Siah3, Sit1, Skap1, Skp2, Slc15a5, Slc16a12, Slc18a3, Slc1a7, Slc24a1, Slc25a47, Slc26a5, Slc44a3, Slco2b1, Slurp1, Smpx, Snx8, Spn, Spr, Spsb2,
Sptlc3, Srms, Stab1, Stk32a, Sync, Syt15, Taf1d, Tap1, Tapt1, TAS2R60, Tbc1d2b, Tbx15, Tc2n, Tfr2, Tigd4, Tirap, Tmem125, Tmem207, Tmem219, Tmem43, Tnni3k, Tnnt2, Traf3, Trdn, Trex2,
Trim42, Ttbk1, Ttbk2, Ttk, Ttc9c, Ucp3, Unc119, Vars1, Wdr72, Wnt10b, Wnt8b, Xirp1, Zbtb49, Zcwpw1, Zdhhc19, Zfp263, Zfp296, Zfp319, Zfp341, Zfp503, Zfp518a, Zfp618, Zfp654, ZNF189, ZNF208, ZNF559-ZNF177

Down-regulated or lower (300):
Gpr162, Paf1, Luc7l2, Ppp2r2c, Slc27a1, Sqstm1, Ophn1, Atxn2l, Paip2, HMP19, Rpn1, Chgb, Tmem91, Snap47, Cenpf, Rpf2, Puf60, Sergef, Zfp827, Hspb7, Rs1, Hacl2, Hddc3, Sobp, Flii,
Srsf2, Scg5, Pisd, Spag9, Pfkl, Pim1, Chga, Hint3, Txn2, Ubtf, Mpp3, Myt1l, Hsp90ab1, Sema3f, Pcyt2, Celf2, Eps8l2, Eif2ak2, Barhl2, Sos1, Sparcl1, Prrc2c, Tub, Psap, Gabarapl1,
Stxbp2, Shank2, Nmnat2, Rpl21, Tnrc6b, Mdga1, Mlph, Fos, Prkg1, Qpctl, Eif4ebp1, Pitx2, Cirsr, Smc3, Ccnt2, St14, Nemp2, Hprt1, Tob1, Srsf11, Pes1, Srgap1, Polr2d, Myo3a, Slc6a17,
Spop, Nktr, Ipo9, Arhgef17, Slc25a27, Lrrn2, Pabpn1, Gdpd4, METTL2A, Hmg20a, Aco1, Hspa8, Or4k2, Gdf6, Camk2b, Eno2, Aplp2, Grik3, Zp1, Eef2kmt, Chrnb2, Itm2c, Ndufb11, Gria2, Syt1,
Vegfa, Mansc1, Prrc2a, Rhpn2, Syt10, Baz1b, Ddx17, Catsperg2, Ddah1, Gata2, Pgrmc1, Aldob, Esm1, Krabd3, St8sia2, Hnrnpu, Uggt2, Cd200r1l, Rad51, Commd7, Tbce, Glipr1l2, Fkbp15, Arrb2, Cnfn,
Txndc12, Trank1, UGT2B7, Zfyve27, Pou3f2, Hsd17b6, Gabbr1, Synpr, Aurka, Med29, Atp6v0a2, Necap2, Ctnnb1, Arf1, Metap2, P3h4, Ppia, Tifab, Anks4b, Atp6v1c1, Optc, Foxj2, Pdxp, Rad21, Ppic,
Hhex, Rpl7, Gga1, Prepl, Gdpd2, Zfp551, Map3k12, C11ORF58, Sv2a, Nxph3, Pnpla1, Spag5, Gpi1, Cpsf7, Pcdhga7, Pgpep1, Timp2, Fbxo22, Sdc3, Gdi1, C16ORF96, Calb1, Atp6v0b, Thrap3, Sox8,
Vps37b, Gtf2i, Lhx9, Olah, Svbp, Kansl1, Nudt2, Scrn1, Pkd1, Gja1, Madd, Gas1, Clip2, Zfp12, Ocln, Sfxn1, Cct2, Bub3, C10ORF54, Ube2c, Pcdha7, Cpe, Bahcc1, Gapdh, Tmc8,
Itm2b, Grik1, Ntsr2, Igfbpl1, Stx1b, E2f1, Pa2g4, Snapc3, Ripply3, Tspan3, Cdc27, Kif24, Stk25, Echdc1, Bclaf1, Rab11b, Zfp207, Brwd3, Rdh16, App, Dis3l2, Ntm, Nlgn2, Pex16, Psmd4,
Bccip, Ttyh1, Sap130, Rpl10, Hlf, C21ORF2, Ppp1r18, Sdccag8, Phf14, Smarca2, Camk2a, Ifnar1, ZNF780A, Zfp664, Ccnd2, Leng8, Tmem109, Pcgf2, Serbp1, Lancl1, Grb7, Narf, Plcg1, Mus81, Emilin1,
Sncb, Dnaaf4, Hoxa5, Rsph4a, Frat2, Add2, Gnb2, Ucn, Fxn, Anpep, Slc17a9, Cstf3, Sub1, Arhgap27, Sfpq, Tfcp2, Eef1a1, Syne1, Grtp1, Eif4a1, Mlf2, Ap3m2, Ddx5, Egfr, Lmo4,
Rangap1, Atp2b3, Med12l, KIAA0100, C16ORF91, Pcdha6, Marveld1, Agbl5, Il10rb, Pbx2, Mdh1, Fkbp6, Gjb2, Dctn1, Naxe, Sphkap, Scn2a, Acin1, Pck1, Ubp1, Hmgn1, Bex1, Has2, Zmym5, Fxr2
